Transcription factor: TBX1 (T-box transcription factor 1)
Species: Homo sapiens
Database: DoRothEA, low-confidence levels D and E
Confidence scale: A (highest, curated) to E (lowest, predicted from motifs or co-expression)

Confidence E, positive mode of regulation (603):
AADACL3, ABCA4, ABCC1, ABHD3, ABLIM3, ABR, ACD, ACER2, ACKR5, ACTG2, ACTL9, ADAM33, ADAMTSL5, ADCY4, ADGRE5, ADGRG3, ADM5, ADTRP, AEBP1, AFAP1, AFAP1L1, AJM1, AKR1C1, ALDH4A1, ANKLE1,
ANKRD28, ANKS3, AP1B1, APBA3, APBB1, APOBEC1, APOD, ARHGAP17, ARHGAP45, ARHGEF10L, ARHGEF25, ARL4A, ART4, ARTN, ASB2, ASGR1, ASXL2, ATP2A1, ATP5IF1, ATRAID, AZU1, B4GALNT4, BANF2, BCAM, BCL2L13,
BCR, BDNF, BEND7, BHLHE22, BICDL2, BMP2, BMX, BORCS8-MEF2B, BRD10, BRD4, BRME1, BRSK1, C16orf54, C1QL3, C2orf81, C6orf141, CACNA1A, CACNA2D4, CACNB2, CALML3, CALML6, CAMSAP3, CAND2, CARD10, CARS1,
CASQ2, CASTOR1, CCDC144A, CCDC154, CCDC27, CCDC3, CCDC73, CCL21, CCL25, CCM2L, CD34, CDC42EP5, CDH18, CDH5, CDKN2A, CDRT15L2, CELA3A, CELA3B, CEP131, CEP192, CEP20, CEP85, CEP89, CFAP298, CFAP74,
CFD, CGREF1, CHCHD10, CHD5, CHEK2, CHID1, CHST12, CHST8, CIB3, CIDEC, CIMAP1B, CIMAP1D, CLDN5, CLEC4A, CLEC4G, CLN3, CNN1, CNOT10, CNTNAP3B, COL28A1, COMP, COMT, CPLX1, CPZ, CRACR2B,
CRLF1, CRNKL1, CRTAC1, CSDC2, CTNS, CTXN1, CYP4F11, CYP8B1, CYTH3, DACT3, DAGLB, DAND5, DAPK3, DCDC1, DCLRE1C, DCTN6, DDI2, DDX39A, DECR2, DEFB119, DEFB135, DENND5B, DEPDC5, DES, DGCR2,
DHRS7B, DMPK, DNAJC5G, DNMT1, DNMT3B, DOCK8, DOCK8-AS1, DSG1, DTX1, DTX3, DVL2, EARS2, EBF1, ECSCR, EDDM3B, EEF1A2, EFCC1, EGFL7, EIF2AK1, EIPR1, ELFN1, EMC1, ENKD1, ENTREP2, EPN2,
EQTN, ERAL1, ERC1, EVA1B, EVA1C, EVI2A, EXOSC10, F10, FABP3, FAM9B, FASTKD5, FBLN1, FBN3, FBXO42, FGR, FHIP2B, FLNC, FLT1, FLT4, FOCAD, FOXA2, FOXC2, FOXD1, FRMD4A, FSCN1,
FUT6, FZD10, FZD9, GAD1, GGCT, GJC2, GLIS2, GLOD4, GPD1L, GPR143, GPR33, GPR78, GPRC5A, GPSM3, GPX3, GREB1, GRID1, GRIN3B, GRIP2, GRM7, GRPR, GSTT2B, GZMM, H2BC5, HADHA,
HADHB, HAGHL, HERC2, HIVEP1, HLA-DRB1, HNRNPC, HNRNPCL1, HOXA3, HOXD8, HOXD9, HP1BP3, HPCAL1, HPS4, HRC, HRH1, HSH2D, IAPP, IDH3B, IDUA, IFT140, IGF2, IGFN1, IL3RA, INS-IGF2, IPO7,
ITGA7, ITGA8, ITIH3, ITLN1, JAG2, JAGN1, JPH2, JSRP1, KANK1, KANK2, KANK3, KBTBD11, KCNJ11, KCNN3, KCNQ1, KCTD13, KCTD17, KDM1B, KDM4C, KIF13A, KIF13B, KIF17, KIF1B, KIF26A, KLHL14,
KLHL30, KLHL4, KPNA6, KRTAP5-1, KSR1, LAG3, LDAF1, LDB2, LDB3, LDHC, LDLR, LETM1, LGALS9B, LGR6, LHFPL6, LMF2, LMNB2, LMO2, LPAR5, LRRC15, LRRC2, LRRC4B, LSM2, LTA, LUC7L,
LY6G6C, LYPD6, LYVE1, LZTS1, MANSC4, MAPK12, MASP2, MCRIP1, MED15, MEGF6, MGLL, MICAL2, MICAL3, MICALL2, MICB, MIER2, MISP, MMP26, MMRN1, MPRIP, MRI1, MRTFB, MSGN1, MTCL1, MTMR14,
MTMR3, MTPAP, MTRNR2L4, MYH11, MYL11, MYLK2, MYO15A, MYOCD, N4BP2L2, NAA60, NAV2, NCBP3, NCOR1, NEURL4, NFATC2IP, NFATC4, NHERF2, NIPA2, NIPAL3, NMT2, NOL7, NOTCH3, NOVA2, NPPA, NPW,
NSD2, NSUN2, NTN1, NTRK3, NUCB2, NXPH3, OBSCN, OLAH, ONECUT3, OR10A2, OR10H5, OR1E1, OR2C1, OR52E8, OR7E24, OSBPL10, OSBPL1A, OTOA, OTOG, OTUD3, PABPN1, PALM, PAX6, PCDH1, PCSK4,
PDCD6, PDE2A, PDLIM2, PDSS1, PDZD2, PDZD4, PEAR1, PEX14, PHYHIP, PIK3C2G, PKHD1L1, PLB1, PLCB4, PLD6, PLK5, PLPP7, PLVAP, PNP, PNPLA2, POF1B, POLN, PPARG, PPIL2, PRAG1, PRDM6,
PRKAR1B, PRKCSH, PRM3, PROX1, PRR29, PRR36, PRTN3, PTGIS, R3HDM4, RAB11FIP4, RAB3D, RADIL, RAMP1, RANGRF, RASL12, RASSF2, RBM24, RCAN3, REEP1, RELN, RGMA, RGS12, RIPOR2, RNASE6, RNF138,
RNF151, RPL27A, RPL32, RRM1, RTBDN, RTN4RL2, RUSF1, RYR2, SALL2, SAMD11, SARM1, SAT2, SCARA5, SCG3, SCIMP, SCN1B, SCN3B, SEC14L5, SELENOM, SEMA3A, SEMA6A, SEPTIN5, SERP2, SERPINB6, SERPINF2,
SEZ6, SGCA, SGSM2, SH3BP5, SHANK3, SINHCAF, SIRT3, SLC17A2, SLC17A7, SLC23A2, SLC25A22, SLC25A33, SLC25A4, SLC25A52, SLC26A10P, SLC2A14, SLC2A5, SLC30A3, SLC35E2B, SLC46A1, SLC7A1, SMARCA4, SMIM22, SMIM24, SMPD1,
SMTN, SMTNL2, SNCG, SNED1, SNTG2, SNX10, SORBS3, SPATA13, SPATA21, SPATA31H1, SPEG, SPIRE1, SREBF1, SRL, SRRM3, STAB2, STK32B, SUGP2, SYT7, SYT9, SZRD1, TADA3, TAF4B, TAL1, TAMALIN,
TAOK1, TAOK2, TBC1D14, TBX18, TCEA2, TCEANC, TCF3, TCN2, TDRD10, TENT5B, TFF3, TGFBR3L, THOC5, THOP1, THTPA, THUMPD1, TIAM1, TIE1, TINF2, TIPE3, TJP3, TM4SF5, TMC2, TMC7, TMEM129,
TMEM184A, TMEM200B, TMEM219, TMEM236, TMEM240, TMEM255B, TMEM40, TMEM80, TMEM91, TMIGD2, TMPRSS9, TMTC1, TNFRSF10B, TNFRSF13B, TNFRSF17, TNFRSF19, TNFRSF8, TNFRSF9, TNNT3, TNRC18, TNXB, TOPORS, TPM2, TPST2, TRIM34,
TRIM54, TRIM63, TRIP10, TRPV2, TSPAN11, TSPAN16, TSPAN4, TTLL3, TUSC3, TXNRD2, UBOX5, UMOD, UNC5A, UPB1, UPF1, UQCRC2, USE1, USHBP1, USP18, UTP6, VAMP1, VARS2, VCX, VCX3A, VCX3B,
VEGFC, VGLL4, VMAC, VPREB1, VPS13D, VSIG2, WDR35, WDR37, WDTC1, WHR1, WRAP53, WRN, XKR8, ZAR1L, ZBTB8A, ZC3H7A, ZCCHC4, ZFP57, ZG16, ZMYM2, ZNF232, ZNF266, ZNF317, ZNF441, ZNF500,
ZNF91, ZRSR2, ZSCAN10
